NEK9-related lethal skeletal dysplasia
Homo sapiens, Orphanet rare diseases and associated genes

NEK9-related lethal skeletal dysplasia is a rare, lethal, primary bone dysplasia characterized by fetal akinesia, multiple contractures, shortening of all long bones, short, broad ribs, narrow chest and thorax, pulmonary hypoplasia and a protruding abdomen. Short bowed femurs may also be associated.

Identifier: ORPHA:464366
Parent terms: is a Ciliopathies with major skeletal involvement; is a Ciliopathy; is a Thoracic malformation

Associated genes (1):
- NEK9 (NIMA related kinase 9): disease-causing germline mutation(s) (loss of function), PMID:26908619
